GO Biological Process Annotations 2015
Organism: Homo sapiens
Source: Harmonizome

## positive regulation of spermidine biosynthetic process
Any process that activates or increases the frequency, rate or extent of spermidine biosynthetic process. (Gene Ontology, GO_1901307)
Genes: PAOX

## cellular response to potassium ion starvation
Any process that results in a change in state or activity of a cell (in terms of movement, secretion, enzyme production, gene expression, etc.) as a result of deprivation of potassium ions. (Gene Ontology, GO_0051365)
Genes: JUN

## nicotinate nucleotide metabolic process
The chemical reactions and pathways involving nicotinamide nucleotides, any nucleotide that contains combined nicotinate (pyridine 3-carboxylic acid, or niacin). (Gene Ontology, GO_0046497)
Genes: NAPRT

## negative regulation of histone phosphorylation
Any process that stops, prevents, or reduces the frequency, rate or extent of the addition of one or more phosphate groups to a histone protein. (Gene Ontology, GO_0033128)
Genes: MACROH2A1, TWIST1, UBE2B

## negative regulation of interleukin-2 biosynthetic process
Any process that stops, prevents, or reduces the frequency, rate or extent of the chemical reactions and pathways resulting in the formation of interleukin-2. (Gene Ontology, GO_0045085)
Genes: CD276, FOXP3, LAG3, SFTPD

## regulation of neural retina development
Any process that modulates the rate, frequency, or extent of neural retina development, the progression of the neural retina over time from its initial formation to the mature structure. The neural retina is the part of the retina that contains neurons and photoreceptor cells. (Gene Ontology, GO_0061074)
Genes: DLL4, PTF1A, SIX3

## positive regulation of thymocyte apoptotic process
Any process that activates or increases the frequency, rate or extent of thymocyte death by apoptotic process. (Gene Ontology, GO_0070245)
Genes: ADAM8, NFKBID, TP53, WNT5A, ZC3H8

## negative regulation of phospholipase activity
Any process that decreases the frequency, rate or extent of phospholipase activity, the hydrolysis of a phospholipid. (Gene Ontology, GO_0010519)
Genes: ABL1, ANGPTL3, ANXA1, BICD1, PLA2R1, RGS2

## histone h3-r26 citrullination
The hydrolysis of peptidyl-arginine to form peptidyl-citrulline at position 26 in histone H3. (Gene Ontology, GO_0036413)
Genes: PADI2, PADI4

## maintenance of dna methylation
Any process involved in maintaining the methylation state of a nucleotide sequence. (Gene Ontology, GO_0010216)
Genes: CTCF, DNMT1, HELLS, UHRF1, USP7

## cell migration involved in mesendoderm migration
The orderly movement of epithelial cells from one site to another that contributes to the migration of mesendodermal tissue. (Gene Ontology, GO_0090134)
Genes: FGF8

## vitamin k biosynthetic process
The chemical reactions and pathways resulting in the formation of any of the forms of vitamin K, quinone-derived vitamins which are involved in the synthesis of blood-clotting factors in mammals. (Gene Ontology, GO_0042371)
Genes: CYP4F12, CYP4F2, UBIAD1

## establishment of protein localization to chromatin
The directed movement of a protein to a part of a chromosome that is organized into chromatin. (Gene Ontology, GO_0071169)
Genes: SGF29, MACROH2A1, MACROH2A2, H1-5, LRWD1, RUVBL2

## negative regulation of kit signaling pathway
Any process that stops, prevents or reduces the frequency, rate or extent of Kit signaling pathway. (Gene Ontology, GO_1900235)
Genes: RABGEF1

## membrane to membrane docking
The initial attachment of a membrane to a target membrane, mediated by proteins protruding from the two membranes. Docking requires only that the membranes come close enough for the proteins to interact and adhere. (Gene Ontology, GO_0022614)
Genes: EZR, ICAM1, MSN, ROCK1, VCAM1

## very-low-density lipoprotein particle clearance
The process in which a very-low-density lipoprotein particle is removed from the blood via receptor-mediated endocytosis and its constituent parts degraded. (Gene Ontology, GO_0034447)
Genes: APOC1, APOE, VLDLR

## positive regulation of pro-t cell differentiation
Any process that activates or increases the frequency, rate or extent of pro-T cell differentiation. (Gene Ontology, GO_2000176)
Genes: ZBTB1

## dihydrobiopterin metabolic process
The chemical reactions and pathways involving a dihydrobiopterin, a reduced pteridine derivative related to folic acid; it acts as an electron carrier in tyrosine biosynthesis and its quinoid form is produced by oxidation of tetrahydrobiopterin in several biological hydroxylation reactions. (Gene Ontology, GO_0051066)
Genes: GCH1, NIF3L1, QDPR

## outer mitochondrial membrane organization
A process that is carried out at the cellular level which results in the assembly, arrangement of constituent parts, or disassembly of the mitochondrial outer membrane. (Gene Ontology, GO_0007008)
Genes: HSP90AA1, HSPA4, SAMM50, TOMM22

## positive regulation of dna damage checkpoint
Any process that activates or increases the frequency, rate or extent of a DNA damage checkpoint. (Gene Ontology, GO_2000003)
Genes: CCAR2

## fatty acid derivative catabolic process
The chemical reactions and pathways resulting in the breakdown of fatty acid derivative. (Gene Ontology, GO_1901569)
Genes: CYP4A11, CYP4F12, CYP4F2, CYP4F3

## viral rna genome replication
The replication of a viral RNA genome. (Gene Ontology, GO_0039694)
Genes: ATG16L1, ATG16L2, ATG5, ATG7, SMARCB1, SUPT5H

## pyruvate transmembrane transport
The directed movement of pyruvate across a membrane. (Gene Ontology, GO_1901475)
Genes: MPC1, MPC2, SLC16A7

## maintenance of translational fidelity
Suppression of the occurrence of translational errors, such as codon-anticodon mis-paring, during the process of translation of a protein using an mRNA template. (Gene Ontology, GO_1990145)
Genes: CDKAL1

## positive regulation of nucleoside metabolic process
Any process that activates or increases the frequency, rate or extent of the chemical reactions and pathways involving nucleosides. (Gene Ontology, GO_0045979)
Genes: PARK7, PID1, PINK1, PPARGC1A

## molecular hydrogen transport
The directed movement of molecular hydrogen (H2) into, out of or within a cell, or between cells, by means of some agent such as a transporter or pore. (Gene Ontology, GO_0015993)
Genes: ADHFE1, SLC23A2

## negative regulation of protein homodimerization activity
Any process that decreases the frequency, rate or extent of protein homodimerization, interacting selectively with an identical protein to form a homodimer. (Gene Ontology, GO_0090074)
Genes: HSPA5, ISL1, ITGA4, SPAG9

## polyadenylation-dependent rna catabolic process
The chemical reactions and pathways resulting in the breakdown of an RNA molecule, initiated by initiated by the enzymatic addition of a sequence of adenylyl residues (polyadenylation) at the 3'-end of the target RNA. (Gene Ontology, GO_0043633)
Genes: EXOSC10, EXOSC2, EXOSC3, EXOSC9, PNPT1

## regulation of lymphotoxin a biosynthetic process
Any process that modulates the frequency, rate or extent of the chemical reactions and pathways resulting in the formation of the cytokine lymphotoxin A. (Gene Ontology, GO_0043016)
Genes: CD86

## positive regulation of dendritic cell differentiation
Any process that activates or increases the frequency, rate or extent of dendritic cell differentiation. (Gene Ontology, GO_2001200)
Genes: ZBTB46

